Gene set: Ganglio series sphingolipid metabolism
Species: Homo sapiens
Database: Harmonizome dataset WikiPathways Pathways 2024
Link: https://www.wikipathways.org/pathways/WP5299.html
Set type: pathway
Association: protein-pathway associations from curated pathways
Measurement: association by literature curation

Genes (13):
- ST8SIA1 (ST8 alpha-N-acetyl-neuraminide alpha-2,8-sialyltransferase 1)
- NEU4 (neuraminidase 4)
- ST3GAL4 (ST3 beta-galactoside alpha-2,3-sialyltransferase 4)
- ST3GAL1 (ST3 beta-galactoside alpha-2,3-sialyltransferase 1)
- ST3GAL2 (ST3 beta-galactoside alpha-2,3-sialyltransferase 2)
- ST8SIA5 (ST8 alpha-N-acetyl-neuraminide alpha-2,8-sialyltransferase 5)
- B4GALNT1 (beta-1,4-N-acetyl-galactosaminyltransferase 1)
- HEXA (hexosaminidase subunit alpha)
- HEXB (hexosaminidase subunit beta)
- ST8SIA6 (ST8 alpha-N-acetyl-neuraminide alpha-2,8-sialyltransferase 6)
- B3GALT4 (beta-1,3-galactosyltransferase 4)
- NEU3 (neuraminidase 3)
- ST3GAL5 (ST3 beta-galactoside alpha-2,3-sialyltransferase 5)
